Organism: Mus musculus
Source: Mouse Genome Informatics, Mammalian Phenotype annotations of single-gene genotypes

Genes whose perturbation gives this phenotype (1):
- Mmp14 (matrix metallopeptidase 14 (membrane-inserted)): Mmp14<tm1Hbh>/Mmp14<tm1Hbh> PMID:15739229

Phenotype: absent alveolar pores
absence of the openings in the alveolar septum that permit air flow between adjacent alveoli
Identifier: MP:0010905
Synonyms: absent interalveolar pores; absent pores of Kohn
Parent terms: is a abnormal alveolar pore morphology
